Gene set: SUM229PE
Species: Homo sapiens
Database: Harmonizome dataset DepMap CRISPR Gene Dependency
Description: Invasive Breast Carcinoma cell line (Cancer Dependency Map)
Link: https://depmap.org/portal/cell_line/ACH-001394
Set type: cell line
Association: gene-cell line associations by sensitivity of cell line to gene knockdown
Measurement: relative cell proliferation

Genes (637):
ATRNL1, LRRC30, MYLK4, PTPRE, POPDC2, EOLA1, PRAMEF11, ABCC4, CD28, FBN1, GADL1, DZIP1L, SLC5A11, CHRNB1, ISG15, OR2G2, DIPK2B, NUSAP1, OR5D14, VSIG10, OR4A16, RAB40A, PDYN, WFDC6, ATP8A2,
DCUN1D3, DMXL2, ACYP1, APOD, ESPN, RGS19, SPRN, CSN3, ACTRT2, CTAG2, MYRIP, OR10J5, PSEN1, AMH, GFY, TUBB3, OR52E2, RAB37, PRSS1, NCOR2, ELOA2, SPATA12, GPR19, ZNF518B, SLC46A2,
NCSTN, CRTAM, FICD, ATG5, CUL7, ZNF639, C1orf141, UBR3, FAM3A, TRIM40, TOMM6, NTNG2, OR51A7, CXCL8, MAGEB6, TGM3, OR4C15, NECAB2, BIN2, KCNJ13, SLC16A14, PCP2, HACL2, ST6GALNAC4, ZC3H7B,
BAX, LY6G5C, USP29, AIDA, SYT14, PDZRN3, RAMP1, DDX60, THOP1, IQSEC2, ZC3H12A, SFMBT2, FAM234A, STX7, TOMM34, GJA10, ADAMTS9, SERPINA12, GPR174, DNAH3, GPRC6A, ABTB1, FIBIN, NAA40, COL5A2,
RPS6KB1, KCNK16, ITIH3, OR56B1, ZNF148, ADIPOQ, DOCK5, FAM20C, IPO8, UCK2, FAM171A1, TMEM176A, HFE, CDH8, CERKL, DPP3, RYR2, BLTP3A, PLBD2, ZCCHC2, PSENEN, COMMD10, TRARG1, CRTC2, PRR11,
ITIH1, NEBL, ERO1B, TNFSF13, MEIS3, USP44, ASF1B, DNAH6, PRAP1, TMEM268, TMEM220, MLH3, WFDC3, PGAM4, OR51F2, BEST1, IFI30, MS4A2, NRROS, HBD, MYF5, TSPAN18, REXO1, OR6V1, WASHC2A,
ALDH4A1, PCDHA2, ZNF551, MLLT11, RECK, STK16, PRB2, CCDC8, EPHB6, CORT, STBD1, UBE2D4, LRRC4C, TBC1D17, IRS1, PIANP, NCOA5, CHST1, GPR84, CNPPD1, FGD2, DHRS3, KLF1, D2HGDH, TCF25,
STK36, UROC1, PTGFR, PRRT3, ZBTB9, CYP2D6, ITGA3, ZMPSTE24, PIR, ADM, DNAJC24, TGFBR1, TBC1D21, SLC5A5, IL17RB, BBS12, ZNF34, LRRC8B, NUDT5, H4C5, TSPO2, ADAMTSL2, MAPKAPK3, CPPED1, KRT81,
POMT2, ZBTB43, TMEM203, GPR155, APH1A, FAM229B, F2, DKK4, CHRNG, ZNF83, ITIH6, RXFP3, PAIP1, NMUR2, FZD1, GPR62, NIPAL1, ZNF600, ZNF638, ZNF778, SMTN, KRT18, DIXDC1, FRY, TAF9B,
GAB1, OR2S2, SLC9A3, MEP1B, ZNF17, OR10A2, CCDC144A, PPARGC1B, MKLN1, BARHL2, CD37, MARCHF2, WDFY3, NTN3, GRIN2B, TMEM229A, ANKRD34C, IFI6, KCNK18, METTL8, TP63, PXMP2, PCDHB12, OR51S1, ZNF697,
RALGAPA1, COL5A3, SPATA31A1, CAPRIN1, STOX2, PPIB, TRIP6, ANKS6, ING5, RASL11A, ST3GAL2, STRADB, GPR26, HSPA13, DUSP3, AFTPH, TMEM89, KCNIP1, EIF4A2, TMEM229B, HECA, ZNF674, FAM221B, ARHGEF39, OR2A14,
HSD11B1L, LHFPL4, KRT33B, LRFN4, ASB15, SEC14L3, NRP2, PTGER2, SARAF, CAPNS2, SHISA5, PPP1R9A, FOXD4L5, RPS6KA2, ENTPD6, RAI1, GMEB2, SLC4A3, CCDC50, CCDC106, SNCAIP, GALNT18, LRRK1, TH, TCN2,
HLA-C, DNPEP, MRGPRX2, ZNF106, GIMAP6, DIS3L2, HOATZ, SMOC1, C1orf162, PTGES2, FLG, STATH, MCRIP1, KCTD14, SHE, SOHLH1, PTPN1, AGXT2, CCDC177, TK1, IL9R, MAP1S, MICAL3, TCP11L2, TMEM59,
PAOX, SEMA3G, TLX3, TEX29, TMEM70, CDHR5, TPRG1L, MTNR1B, ADGRB2, CASR, ARHGEF17, GLYATL2, S100G, ZNF583, CHRNA6, ZBTB7B, ZNF98, TNNT1, GREM2, CNOT7, MED16, SYT10, DIS3L, MRGPRE, FAM161A,
MIGA1, UAP1, ADAM9, FRG2C, PPM1M, OR4D6, DGLUCY, H4C9, RPGR, PLPPR5, CCDC186, KLRC3, ZNF669, DNAJB12, CATSPERE, TTYH3, RAB2B, MKNK1, MED23, CSPG4, LCE1D, ZNF550, MSMP, NR3C1, OR5L2,
GCK, ICAM2, SLC41A2, OR8B4, MISP, CYREN, SLC25A35, OR2B11, SPATA31E1, GEN1, OR7G1, NCF4, RASD1, HMGXB4, ZNF140, SCRIB, PLCH2, MAGEB2, FAAH, TAS2R7, MOSPD2, TGFBR2, PRR30, ZNF606, CLDN12,
HEMK1, OR1L8, PAIP2, ZNF443, KCNH3, AADAT, GP2, DLG4, ST6GAL1, DNER, ACCSL, MANEAL, CNIH3, ZNF227, F3, JUNB, GRIN2C, OR5M8, KRT35, CIBAR2, USP18, SLC45A4, DAPK2, H2BC14, PCNT,
MYL1, OR56B4, RCAN1, PPP6R1, TRIML2, SLC16A7, TBC1D4, DUSP21, GABRA3, FASTKD2, ZDHHC19, PHF21B, ZNF672, BPIFB1, PROB1, PIEZO1, B3GAT3, KIF9, PTPRD, RIT2, ALOX15, GJA8, RMI2, UNC13B, TFAP2D,
RBM18, GGACT, PTPRN2, ELL3, SLC18B1, JOSD1, AGTPBP1, SSH3, OR2T10, MGAT4B, ABLIM3, TICAM2, UCN2, FOXN3, MYL12B, ALDH3B2, FAM171A2, ANKRD13D, C1orf198, DPY19L2, CYP4B1, AP3M1, PLIN4, STK38L, CCDC69,
ERICH5, CLCA4, MED12L, LRRC42, F2RL3, SET, TSNAX, TYW5, CMC1, SERPINA5, MRO, ARHGAP11A, KLHL34, CAPZA1, ZNF350, WDR53, BTBD6, ERLN, GLYR1, OCIAD2, TNFSF14, PRSS53, SUSD1, APPL2, NLRP13,
CBLN3, EGFR, PLCB1, MAP1LC3C, PI4K2A, SNX17, GLMN, PRAM1, GP5, SMOC2, TEX46, DUOX2, KLK2, SPATA31A7, SPATA6, LILRA2, PRKCG, RB1, SH2D4A, ITFG2, UMOD, MAEA, ZNF764, RAC3, OGFR,
HCN2, CHRNB3, DCK, HTR3C, KIAA1671, SLC29A1, RAD23B, TRIM6, PMM2, BARHL1, ASPSCR1, CCNC, GDPD3, KCTD18, RBM46, CTC1, GIMAP1, C1orf94, MED25, MYLK, ZNF660, ZNF23, MUL1, EPAS1, SHLD2,
OTUB1, ZCCHC7, CYP11B1, SLC35F6, CD151, VN1R4, DNAJB1, OR2V2, TCEA2, ARPC5L, NRN1, GPR137, PGM3, SLC14A2, BRPF1, HOXA10, PDIA6, SMR3A, TPMT, CPQ, MAPT, CD4, AP1S2, SCARB1, SMCO1,
UBE2A, GJB6, VAMP7, MYO7A, CCDC68, SPATC1, TCEAL2, GALE, CREB1, SLC4A10, OLFM2, UGT2B7, KISS1, LRRC59, DND1, BCL9, MERTK, PODXL2, ZNF688, OR2M7, UBE2G1, KLHL17, NLRP12, AGTR1, DRICH1,
PDK2, EFHD1, BEST2, NR0B1, ELMO3, STK4, NKAIN1, ATAD1, GPR4, KCNC3, ENGASE, TMEM174, SLC35H1, ZNF317, TMEM102, PAK2, CADPS, CXorf58, CYB5R3, FMOD, MACROD1, HERC3, FAM167B, NPHP4, OR6N1,
DVL2, CD2AP, GRM8, ZNF189, KRTAP4-8, OR5B17, MARK2, SMAD4, GPLD1, CALB2, TMEM40, ZC3H10
